Organism: Saccharomyces cerevisiae S288C
Source: Gene Ontology annotations
Aspect: biological process
Evidence codes: IDA direct assay; IGI genetic interaction

Genes annotated directly (1):
- BUD6: involved in, IDA PMID:30076201; IGI with HOF1 PMID:30076201

Further genes annotated to more specific terms (9):
- MYO3 (myosin 3)
- ARC40 (Arc40p)
- VRP1 (Vrp1p)
- CRN1 (coronin)
- CMD1 (calmodulin)
- ABP1 (Abp1p)
- PAN1 (actin cytoskeleton-regulatory complex protein PAN1)
- LAS17 (actin-binding protein LAS17)
- MYO5 (myosin 5)

GO term: positive regulation of actin nucleation
Any process that activates or increases the frequency, rate or extent of actin nucleation, the initial step in the formation of an actin filament in which actin monomers combine to form a new filament.
Identifier: GO:0051127
Synonyms: up regulation of actin nucleation; up-regulation of actin nucleation; upregulation of actin nucleation
Parent terms: is a regulation of actin nucleation; is a positive regulation of cytoskeleton organization; is a positive regulation of supramolecular fiber organization
Regulates: positively regulates actin nucleation
Child terms with annotated genes: positive regulation of Arp2/3 complex-mediated actin nucleation (9)
